microRNA set: super elongation complex (GO:0032783)
Species: Mus musculus
Database: miEAA, GO Annotations indirect mature

microRNAs (11):
- mmu-miR-17-5p
- mmu-miR-181a-5p
- mmu-miR-19b-3p
- mmu-miR-297a-5p
- mmu-miR-301b-3p
- mmu-miR-30e-5p
- mmu-miR-340-5p
- mmu-miR-342-3p
- mmu-miR-425-5p
- mmu-miR-450b-5p
- mmu-miR-682
